microRNA set: osmolarity-sensing monoatomic cation channel activity (GO:1990760)
Species: Homo sapiens
Database: miEAA, GO Annotations indirect mature

microRNAs (79):
hsa-let-7b-5p, hsa-miR-1225-3p, hsa-miR-1233-3p, hsa-miR-1236-5p, hsa-miR-1245a, hsa-miR-1249-5p, hsa-miR-1253, hsa-miR-125a-5p, hsa-miR-125b-5p, hsa-miR-1273h-5p, hsa-miR-1278, hsa-miR-149-3p, hsa-miR-15b-5p, hsa-miR-185-3p, hsa-miR-1911-5p, hsa-miR-217-5p, hsa-miR-2355-5p, hsa-miR-296-3p, hsa-miR-30b-3p, hsa-miR-3192-5p, hsa-miR-3202, hsa-miR-324-5p, hsa-miR-335-5p, hsa-miR-3689a-3p, hsa-miR-3689b-3p,
hsa-miR-3689c, hsa-miR-4319, hsa-miR-4418, hsa-miR-4434, hsa-miR-4492, hsa-miR-4498, hsa-miR-4505, hsa-miR-4508, hsa-miR-4510, hsa-miR-4516, hsa-miR-4728-5p, hsa-miR-4739, hsa-miR-4765, hsa-miR-4779, hsa-miR-5001-5p, hsa-miR-509-3-5p, hsa-miR-509-5p, hsa-miR-5197-3p, hsa-miR-5703, hsa-miR-5787, hsa-miR-579-3p, hsa-miR-596, hsa-miR-6081, hsa-miR-6127, hsa-miR-6129,
hsa-miR-6130, hsa-miR-6133, hsa-miR-664b-3p, hsa-miR-665, hsa-miR-6732-5p, hsa-miR-6752-5p, hsa-miR-6757-5p, hsa-miR-6760-5p, hsa-miR-6779-3p, hsa-miR-6779-5p, hsa-miR-6780a-5p, hsa-miR-6781-5p, hsa-miR-6784-5p, hsa-miR-6785-5p, hsa-miR-6797-5p, hsa-miR-6799-5p, hsa-miR-6807-3p, hsa-miR-6840-3p, hsa-miR-6842-5p, hsa-miR-6873-5p, hsa-miR-6877-5p, hsa-miR-6878-5p, hsa-miR-6883-5p, hsa-miR-7106-5p, hsa-miR-7110-5p,
hsa-miR-762, hsa-miR-765, hsa-miR-7976, hsa-miR-8079
